GO term: retrograde transport, vesicle recycling within Golgi
Species: Dictyostelium discoideum
Database: Gene Ontology annotations
Description: The retrograde movement of substances within the Golgi, mediated by COP I vesicles. Cis-Golgi vesicles are constantly moving forward through the Golgi stack by cisternal progression, eventually becoming trans-Golgi vesicles. They then selectively transport membrane and luminal proteins from the trans- to the medial-Golgi while leaving others behind in the trans-Golgi cisternae; similarly, they selectively move proteins from the medial- to the cis-Golgi.
Identifier: GO:0000301
Synonyms: retrograde (vesicle recycling within Golgi) transport
Parent terms: is a intra-Golgi vesicle-mediated transport
Aspect: biological process
Evidence codes: IBA biological aspect of ancestor

Genes annotated directly: involved in, IBA (6):
cog3, cog4, cog6, DDB_G0271388, DDB_G0293106, DDB_G0293128
